Kinase: CDKL3 (cyclin dependent kinase like 3)
Species: Homo sapiens
Database: KEA3, GTEx.coexp library
Content: genes co-expressed with the kinase across GTEx samples

Co-expressed genes (300):
ABHD1, ACR, ACRV1, ACSBG2, ACTL7A, ACTRT3, ADAD1, ADAM21, ADAM29, ADAM30, ADAM32, AFG1L, AGBL3, AKAP3, AKNAD1, ALKBH3-AS1, ASB17, ATP1A4, ATP6V1E2, AURKC, BOD1L2, BOLL, BPIFA3, BRAP, BRDT,
BTG4, C10orf120, C11orf65, C16orf95, C16orf96, C1orf185, C2orf42, C4orf17, C9orf153, CABYR, CAGE1, CALR3, CAPZA3, CASC16, CATSPER3, CATSPER4, CATSPERE, CATSPERT, CCDC110, CCDC116, CCDC136, CCDC158, CCDC169, CCDC185, CCDC196,
CCDC197, CCDC27, CCDC62, CCDC63, CCDC7, CCDC83, CCDC87, CCDC89, CCDC91, CCER1, CCIN, CCT6B, CCT8L2, CDKN3, CFAP107, CFAP184, CFAP206, CFAP53, CFAP97D1, CHCT1, CIBAR1, CIMAP1D, CIMIP2A, CIMIP4, CIMIP6,
CNBD2, COIL, CRISP2, CRPPA-AS1, CSMD2-AS1, CST13P, CT62, CUL1, CUL3, CYLC2, DAB1-AS1, DCAF1, DCC, DCUN1D1, DDI1, DDX20, DEUP1, DHX57, DNAJC5B, DRC10, DRC5, DRG1, DYNLRB2, DYNLT2, DYRK4,
EFCAB5, EFCAB6, ELP5, EQTN, ERICH2, ERICH6, ERVW-1, F11-AS1, FAM186B, FAM220A, FAM229B, FAM81B, FBXO24, FBXO39, FNDC8, FSCB, FTMT, GALNTL5, GAPDHS, GARIN1B, GARIN2, GARIN3, GARIN5A, GGN, GK2,
GKAP1, GLIPR1L2, GOT1L1, GPR135, GRK4, GSG1, GTSF1L, HDGFL1, HSF2BP, HSPA1L, IFT22, IGSF11-AS1, IL13, INCA1, IPO5, IQCF1, IQUB, KCNU1, KDM4D, KHDRBS3, KIF2B, KIF9, KLHL10, LARGE-AS1, LCA5L,
LIAT1, LINC00301, LINC00347, LINC00635, LINC00690, LINC00927, LINC01304, LINC01350, LINC01500, LINC01539, LINC01553, LINC01676, LINC02583, LINC02612, LRRC27, LRRC52, LRRC9, LRRIQ3, LRTOMT, LYZL1, LYZL2, LYZL4, MAEL, MARCHF10, MARCHF11,
MBD3L1, MCMDC2, MEIOC, MFF, MIR663AHG, MISFA, MLF1, MORN2, MROH2B, MROH5, MROH8, NDUFV2-AS1, NKAPL, NT5C1B, ODAD4, ODF1, ODF2, PABPC3, PACRGL, PAPOLB, PCM1, PDCL2, PDHA2, PDZD9, PGK2,
PHACTR2-AS1, PHF7, PIAS2, PIH1D2, PIPSL, PJVK, PLAAT1, PLCZ1, PP2D1, PPP1R2B, PRC1-AS1, PRKACG, PROCA1, PRR30, PRSS54, PRSS55, RFPL3S, RGPD4-DT, RGS22, RGSL1, RNF148, RNF32, ROPN1, ROPN1B, SAXO1,
SEPTIN12, SLC9B1, SLCO6A1, SLIT2-IT1, SMAD1-AS2, SMG7-AS1, SOX30, SPA17, SPACA1, SPACA7, SPAM1, SPATA16, SPATA17, SPATA24, SPATA31F1, SPATA31G1, SPATA4, SPATA46, SPATA7, SPATS1, SPESP1, SPMIP2, SPMIP4, SPMIP5, SSMEM1,
ST7-OT4, STARD13-AS, SUN3, SUN5, TBATA, TBC1D21, TCP10L, TCP11, TEKT3, TEKT5, TEKTL1, TEX26, TEX35, TEX36, TEX38, TEX55, TEX56P, TMCO2, TMCO5A, TMEM270, TPD52L3, TPPP2, TRIM36, TRIML1, TSACC,
TSBP1, TSGA13, TTBK2, TTC23L, TTC29, TTLL13, TTLL5, TULP2, TXNDC2, UBE2U, UBL4B, UBQLN3, VWA3B, YPEL1, ZBTB20, ZBTB20-AS1, ZC2HC1C, ZC3H11D, ZFAND4, ZFP91, ZMYND12, ZNF546, ZNF829, ZNRF4, ZPBP
